Organism: Mus musculus
Source: miEAA, GO Annotations indirect mature

microRNAs (7):
- mmu-let-7b-5p
- mmu-miR-124-3p
- mmu-miR-200b-3p
- mmu-miR-200c-3p
- mmu-miR-429-3p
- mmu-miR-686
- mmu-miR-7b-5p

microRNA set: oxidoreductase activity, acting on the CH-OH group of donors, NAD or NADP as acceptor (GO:0016616)
